# nucleotide-sugar transmembrane transporter activity

Organism: Saccharomyces cerevisiae S288C
Source: Gene Ontology annotations
Aspect: molecular function
Evidence codes: ISS sequence or structural similarity

Enables the transfer of a nucleotide-sugar from one side of a membrane to the other. A nucleotide-sugar is any nucleotide in which the distal phosphoric residue of a nucleoside 5'-diphosphate is in glycosidic linkage with a monosaccharide or monosaccharide derivative.

Genes annotated directly (1):
- YMD8 (Ymd8p): enables, ISS PMID:9395539

Further genes annotated to more specific terms (4):
HUT1, HVG1, VRG4, YEA4

Identifier: GO:0005338
Parent terms: is a organophosphate ester transmembrane transporter activity; is a nucleobase-containing compound transmembrane transporter activity; is a carbohydrate derivative transmembrane transporter activity
Child terms with annotated genes: pyrimidine nucleotide-sugar transmembrane transporter activity (2); purine nucleotide-sugar transmembrane transporter activity (2)
